# mannose-6-phosphate isomerase activity

Organism: Arabidopsis thaliana
Source: Gene Ontology annotations
Aspect: molecular function
Evidence codes: IBA biological aspect of ancestor; IDA direct assay; IEA electronic annotation

Catalysis of the reaction: D-mannose 6-phosphate = D-fructose 6-phosphate.

Genes annotated directly (2):
- DIN9 (Mannose-6-phosphate isomerase, type I): enables, IDA PMID:18755683; IEA; IBA
- MEE31 (Mannose-6-phosphate isomerase, type I): enables, IDA PMID:18755683; IEA; IBA

Identifier: GO:0004476
Parent terms: is a intramolecular oxidoreductase activity, interconverting aldoses and ketoses
